Organism: Homo sapiens
Source: miEAA, GO Annotations indirect mature

microRNAs (67):
- hsa-miR-8089
- hsa-miR-3132
- hsa-miR-4651
- hsa-miR-1293
- hsa-miR-539-5p
- hsa-miR-637
- hsa-miR-3907
- hsa-miR-214-3p
- hsa-miR-497-5p
- hsa-miR-6847-5p
- hsa-miR-6810-5p
- hsa-miR-6756-5p
- hsa-miR-6752-5p
- hsa-let-7b-5p
- hsa-miR-380-5p
- hsa-miR-32-5p
- hsa-miR-6766-5p
- hsa-miR-4722-5p
- hsa-miR-330-5p
- hsa-miR-4291
- hsa-miR-6769a-5p
- hsa-miR-761
- hsa-miR-375-3p
- hsa-miR-195-5p
- hsa-miR-15a-5p
- hsa-miR-4483
- hsa-miR-608
- hsa-miR-18a-3p
- hsa-miR-4768-3p
- hsa-miR-92a-3p
- hsa-miR-543
- hsa-miR-4257
- hsa-miR-3191-3p
- hsa-miR-3144-5p
- hsa-miR-922
- hsa-miR-16-5p
- hsa-miR-1229-5p
- hsa-miR-7155-5p
- hsa-miR-197-5p
- hsa-miR-6842-5p
- hsa-miR-4652-5p
- hsa-miR-3619-5p
- hsa-miR-563
- hsa-miR-6134
- hsa-miR-338-3p
- hsa-miR-6768-3p
- hsa-miR-6165
- hsa-miR-876-3p
- hsa-miR-3194-3p
- hsa-miR-6732-5p
- hsa-miR-15b-5p
- hsa-miR-6748-5p
- hsa-miR-7110-5p
- hsa-miR-580-3p
- hsa-miR-8065
- hsa-miR-1303
- hsa-miR-363-5p
- hsa-miR-92b-3p
- hsa-miR-6769b-5p
- hsa-miR-424-5p
- hsa-miR-6805-3p
- hsa-miR-326
- hsa-miR-5691
- hsa-miR-6745
- hsa-miR-4700-5p
- hsa-miR-6838-5p
- hsa-miR-4667-5p

microRNA set: negative regulation of phosphatidylinositol 3-kinase activity (GO:0043553)
